Disease: multiple epiphyseal dysplasia 7
Species: Danio rerio
Database: Alliance of Genome Resources disease annotations
Description: A multiple epiphyseal dysplasia that has material basis in homozygous mutation in the CANT1 gene on chromosome 17q25.
Identifier: DOID:0070302
Synonyms: EDM7
Parent terms: is a autosomal recessive disease; is a multiple epiphyseal dysplasia
Evidence codes: IEA electronic annotation

Associated genes (2):
- cant1a (calcium activated nucleotidase 1a): implicated via orthology, IEA based on CANT1 (Hsa)
- cant1b (calcium activated nucleotidase 1b): implicated via orthology, IEA based on CANT1 (Hsa)
